Meckel syndrome 4
Rattus norvegicus, Rat Genome Database disease ontology annotations

A Meckel syndrome that has material basis in an autosomal recessive mutation of the CEP290 gene on chromosome 12q21.32.

Identifier: DOID:0070118
Synonyms: Meckel-Gruber Syndrome, Type 4; Meckel syndrome type 4; MKS4
Parent terms: is a Meckel syndrome; is a polycystic kidney disease; is a polydactyly; is a Encephalocele
Evidence codes: ISO sequence orthology

Genes annotated directly (2):
- Cep290 (centrosomal protein 290): ISO from CTD; ISO from OMIM; ISO from ClinVar PMID:16199547; 2 more
- Tmem218 (transmembrane protein 218): ISO from ClinVar
